Organism: Homo sapiens
Source: Gene Ontology annotations
Aspect: biological process
Evidence codes: IDA direct assay; IEA electronic annotation

Genes annotated directly (3):
- CYP3A5 (cytochrome P450 family 3 subfamily A member 5): involved in, IDA PMID:15039299; IEA
- CYP3A4 (cytochrome P450 family 3 subfamily A member 4): involved in, IDA PMID:15039299; IEA
- CYP2D6 (cytochrome P450 family 2 subfamily D member 6 (gene/pseudogene)): involved in, IDA PMID:15039299

Further genes annotated to more specific terms (2):
BCHE, CES2

GO term: alkaloid catabolic process
The chemical reactions and pathways resulting in the breakdown of alkaloids, nitrogen containing natural products not otherwise classified as peptides, nonprotein amino acids, amines, cyanogenic glycosides, glucosinolates, cofactors, phytohormones or primary metabolites (such as purine or pyrimidine bases).
Identifier: GO:0009822
Synonyms: alkaloid breakdown; alkaloid catabolism; alkaloid degradation
Parent terms: is a catabolic process; is a alkaloid metabolic process
Child terms with annotated genes: cocaine catabolic process (2); isoquinoline alkaloid catabolic process (1)
